GOBP_MACROAUTOPHAGY
Homo sapiens, MSigDB 2026.2.Hs, GO biological process

macroautophagy

Exact source: GO:0016236

Members (365):
HGS, SESN3, TRIM13, ELAPOR1, EGFR, RHEB, PJVK, CDC37, ATP6V1B1, CHMP4B, RAB19, ATG4B, MFSD8, AKT1, STAM2, YKT6, UVRAG, GABARAPL3, BAG3, HSPB8, GABARAPL2, VPS37C, C9orf72, SMCR8, ELAVL1,
ZNRF2, CALCOCO2, WDR24, PSMD14, TBK1, RNF5, SPTLC2, TMEM39A, TEX264, RUBCN, MUL1, SH3GLB1, TP53INP2, SEC62, SNX30, RETREG1, SNAP47, NEDD4, WDFY3, CCPG1, ZFYVE1, BECN2, ZFYVE26, HTT, SESN2,
TCIRG1, LRBA, ZDHHC19, ATP6V0E1, WDR45B, UBQLN2, RAB1A, VPS13D, ADCY10, PHB2, PACS2, VPS18, OGT, FUNDC1, PARL, RAB7A, BNIP3L, SIRT1, ERN1, CHMP7, NIPSNAP3A, SPG11, WDR81, SNX7, CALM1,
TMEM74, VTA1, VPS11, GNAI3, VPS37D, ATM, MOAP1, UFL1, GPSM1, SRC, CTSK, UFC1, WIPI2, STING1, NIPSNAP2, RTN3, CLN3, ATG16L1, ATP6V1H, UBA5, VPS37A, RETREG3, SCFD1, ATP6V1C1, QSOX1,
BCAS3, CDK5, ATP5IF1, ATG14, ARHGAP26, CSNK2A1, RAB2B, ATP6V0A2, PIP4K2A, RAB3GAP2, RBX1, HK2, MTMR14, EI24, DDRGK1, GSK3A, STX4, RALB, NBR1, EMC6, STX12, YOD1, UBQLN1, VPS25, VMP1,
PGAM5, PLEKHM1, TBC1D25, ATP6V1B2, MTMR3, STBD1, ATG4D, EPG5, DCN, PINK1, SQSTM1, LRRK2, PDZD8, USP30, CHMP2B, UCHL1, VAMP8, SEC22B, CAPNS1, ATG2A, MAP1LC3A, EXOC8, ARFIP2, BECN1, CERS1,
FEZ2, WAC, SLC25A4, NIPSNAP3B, RAB2A, PRKACA, PHF23, ATG9B, RAB33A, TIMM23, TSPO, VPS16, PIK3C3, LGALS8, EXOC7, ATP6V1G1, ATP6V0B, ULK3, IFT20, RIMOC1, ATP6V1G2, SNX18, CUL1, SESN1, GAA,
SNF8, RNF213, PDCD6IP, ATG5, TOM1, FEZ1, RAB43, VPS4B, FYCO1, FBXO2, STUB1, MVB12A, HUWE1, SNX32, MAP1LC3B, DELE1, MTOR, CHMP4BP1, FBXW7, ATG101, IRGQ, PIP4K2B, FKBP8, PEX2, PRKAA2,
CHMP3, ARMC3, CASP3, CDK5R1, EXOC1, EPM2A, TP53INP1, KDR, UFM1, OPTN, SNX6, VPS13A, CHMP5, SCOC, RETREG2, FZD5, CHMP6, VPS13C, TSC2, ATP6V1D, RAB39A, ATP6V0E2, NOD2, CHMP1B, ATG13,
VPS26A, CHMP4A, ZNRF1, SKP1, PIK3CA, LYPLA1, RAB23, VPS36, KAT5, HDAC6, CSNK2A2, IFT88, ATP6V0C, SNX14, ATG7, VPS28, HTRA2, MTM1, VPS4A, LAMP2, USP36, UBXN6, ATP6V0A4, IL4, EXOC4,
RB1CC1, IKBKG, VPS35, LRSAM1, SPART, TSC1, ATP6V0D2, CAPN1, MFN2, MAP3K7, SPATA33, RUBCNL, CHEK2, ADRB2, DNAJC16, GAPDH, VAMP7, ATG4A, ATG3, DNM1L, SREBF2, ATP6V0D1, CLEC16A, UBE2A, VPS33A,
TBC1D14, MAPK8, CDK5RAP3, RAB1B, PIKFYVE, SNX5, ATP6V1E2, VPS41, AP4M1, VPS26B, GABARAPL1, GBA1, MTMR8, VDAC1, SLC25A5, STX17, VCP, PIP4K2C, ATP6V1A, TBC1D12, VTI1B, EIF2AK1, ATG2B, PRKN, TBC1D5,
ABI2, ULK2, NUPR1, ATG12, LACRT, RAB33B, SNAP29, CHMP1A, WDR45, MAP1LC3C, CTTN, PLAA, RAB3GAP1, TOMM7, PEX5, ATP6V1C2, VTI1A, WIPI1, EIF2S1, AMBRA1, KLHL3, CHMP2A, ATP6V0A1, ATG9A, ARL8B,
RAB5A, GABARAP, TMEM41B, ATP6V1E1, STAM, BNIP3, AUP1, ATG4C, ATP13A2, UBAC2, FBXL4, PIK3R4, MAP1LC3B2, FBXO7, NAT8B, RNF31, TRAF6, UBQLN4, AFG2B, SPTLC1, TECPR1, HDAC10, TRIM32, USP33, NIPSNAP1,
SNX4, TSG101, CHMP4C, VPS39, ULK1, ATP2A2, SREBF1, VPS37B, RUFY4, IRGM, PPTC7, SMURF1, RAB1C, ATG10, ACBD5
